Organism: Homo sapiens
Source: Gene Ontology annotations
Aspect: biological process
Evidence codes: IDA direct assay; IEA electronic annotation; IMP mutant phenotype; ISS sequence or structural similarity; NAS non-traceable author statement

Genes annotated directly (18):
- ACVR1B (activin A receptor type 1B): involved in, IDA PMID:22155034
- ACVR2A (activin A receptor type 2A): involved in, ISS
- BMP3 (bone morphogenetic protein 3): involved in, IDA PMID:15269709; IEA
- CHSY1 (chondroitin sulfate synthase 1): involved in, IMP PMID:21129727
- DLK1 (delta like non-canonical Notch ligand 1): involved in, IDA (negatively regulates ossification) PMID:21308776
- GDF10 (growth differentiation factor 10): involved in, IDA PMID:22155034; IEA
- HIF1A (hypoxia inducible factor 1 subunit alpha): involved in, IEA
- KREMEN1 (kringle containing transmembrane protein 1): involved in, IEA
- LRP4 (LDL receptor related protein 4): involved in, IMP PMID:21471202
- MEF2C (myocyte enhancer factor 2C): involved in, IDA PMID:17696759
- SFRP1 (secreted frizzled related protein 1): involved in, IDA PMID:15677765; IMP PMID:19254787; IEA
- SMAD2 (SMAD family member 2): involved in, IDA PMID:22155034
- SMAD3 (SMAD family member 3): involved in, IDA PMID:22155034
- SMAD6 (SMAD family member 6): involved in, ISS (occurs in outflow tract); IEA
- SMAD7 (SMAD family member 7): involved in, IEA
- SOST (sclerostin): involved in, NAS PMID:11181578; NAS PMID:17696759
- SOX9 (SRY-box transcription factor 9): involved in, IDA PMID:29503843; ISS; IEA
- TMEM53 (transmembrane protein 53): involved in, IMP PMID:33824347; IEA

Genes annotated directly: involved in, ISS; IEA (6):
- KREMEN2 (kringle containing transmembrane protein 2)
- MDK (midkine)
- DKK1 (dickkopf Wnt signaling pathway inhibitor 1)
- RBPJ (recombination signal binding protein for immunoglobulin kappa J region)
- ACVR2B (activin A receptor type 2B)
- NOTCH1 (notch receptor 1)

Further genes annotated to more specific terms (16):
STATH, GREM1, RFLNB, ENPP1, CCR1, SRGN, AHSG, FGF23, BCOR, ECM1, RFLNA, PTK2B, PTH, MIR208A, CCL3, TRPM4

GO term: negative regulation of ossification
Any process that stops, prevents, or reduces the frequency, rate or extent of ossification, the formation of bone or of a bony substance or the conversion of fibrous tissue or of cartilage into bone or a bony substance.
Identifier: GO:0030279
Synonyms: down regulation of ossification; down-regulation of ossification; downregulation of ossification; negative regulation of bone biosynthesis; negative regulation of bone formation
Parent terms: is a regulation of ossification; is a negative regulation of multicellular organismal process
Regulates: negatively regulates ossification
Child terms with annotated genes: negative regulation of bone mineralization (16)
